# Dowling-Degos Disease 1

Organism: Homo sapiens
Source: Rat Genome Database disease ontology annotations
Evidence codes: IAGP association of genotype and phenotype

Genes annotated directly (1):
- KRT5 (keratin 5): IAGP from ClinVar; IAGP from OMIM; IAGP from ClinVar PMID:16786515; 1 more

Identifier: DOID:9006734
Synonyms: DDD1
Parent terms: is a Dowling-Degos disease
